Organism: Homo sapiens
Source: CellMarker 2.0
Tissue: Milk
Condition: normal

Marker genes (2):
- CORO1A (coronin 1A): experiment (PMID 35377806)
- SORL1 (sortilin related receptor 1): experiment (PMID 35377806)

Cell type: Eosinophil, Milk
Cell Ontology: CL:0000771
Papers: Cellular and transcriptional diversity over the course of human lactation. Proceedings of the National Academy of Sciences of the United States of America 2022 (PMID 35377806)
